SLC25A25 (Homo sapiens): relations recorded in MSigDB transcription factor motif sets

SLC25A25 has its expression controlled by AR; ATF2; ATF3; CREB1; E4F1; GATA1; GFI1; HNF4A; JUN; MEIS1; PCBP1; PRRX2.